Organism: Mus musculus
Source: Alliance of Genome Resources curated wild-type expression (part 7 of 9)
Aspect: anatomical structure
Further genes annotated only to more specific terms: 3176

Genes expressed here, continued:
- Pfkm (phosphofructokinase, muscle): (TS22, RNA in situ) PMID:14681479
- Pfkp: (TS22, RNA in situ) PMID:14681479
- Pgam1: (TS22, RNA in situ) PMID:14681479
- Pgam2: (TS22, RNA in situ) PMID:14681479
- Pgf: (TS26, RT-PCR) PMID:26646502; (TS20, RT-PCR) PMID:26646502; 2 more
- Pgghg: (TS22, RNA in situ) PMID:14681479
- Pgk1: (TS22, RNA in situ) PMID:14681479
- Pgm1: (TS17, RNA in situ)
- Pgm2l1 (phosphoglucomutase 2-like 1): (TS22, RNA in situ) PMID:14681479
- Pgrmc1 (progesterone receptor membrane component 1): (TS22, RNA in situ) PMID:14681479
- Phactr4: (TS23, RNA in situ) PMID:16602821; (TS19, RNA in situ) PMID:16602821
- Phb2: (TS22, RNA in situ) PMID:14681479
- Phc1: (TS22, RNA in situ) PMID:14681479; (TS21, RNA in situ) PMID:15618518
- Phf14: (TS19, RNA in situ) PMID:20059953; (TS17, RNA in situ) PMID:20059953; 1 more
- Phf2: (TS22, RNA in situ) PMID:14681479
- Phf21a: (TS21, RNA in situ) PMID:15618518
- Phf21b: (TS21, RNA in situ) PMID:15618518; (TS17, RNA in situ) PMID:15618518; 2 more
- Phf24: (TS23, RNA in situ) PMID:16602821; (TS19, RNA in situ) PMID:16602821
- Phf3: (TS19, RNA in situ) PMID:16602821; (TS23, RNA in situ) PMID:16602821
- Phf5a (PHD finger protein 5A): (TS19, RNA in situ) PMID:20059953
- Phgdh: (TS22, RNA in situ) PMID:14681479
- Phip: (TS19, RNA in situ) PMID:16602821; (TS23, RNA in situ) PMID:16602821; 1 more
- Phox2a: (TS20, RNA in situ) PMID:16628617; (TS20, RNA in situ) PMID:18031722; 11 more
- Phox2b: (TS19, immunohistochemistry) PMID:9374403; (TS19, immunohistochemistry) PMID:16677628; 33 more
- Phpt1: (TS22, RNA in situ) PMID:14681479
- Phtf1: (TS21, RNA in situ) PMID:15618518
- Phyh: (TS22, RNA in situ) PMID:14681479
- Pi4k2a: (TS22, RNA in situ) PMID:14681479; (TS20, knock-in reporter) PMID:19581584
- Pi4ka: (TS22, RNA in situ) PMID:14681479
- Pias2: (TS17, RNA in situ) PMID:9256341
- Pias4: (TS17, RNA in situ) PMID:10854042
- Pidd1: (TS23, RNA in situ) PMID:21267068
- Piezo1: (TS17, RNA in situ) PMID:36069933
- Pigc: (TS22, RNA in situ) PMID:14681479
- Pign: (TS23, RNA in situ) PMID:16602821; (TS19, RNA in situ) PMID:16602821
- Pigp: (TS22, RNA in situ) PMID:14681479
- Pigq: (TS22, RNA in situ) PMID:14681479
- Pigs: (TS22, RNA in situ) PMID:14681479
- Pigv: (TS22, RNA in situ) PMID:14681479
- Pik3c2b: (TS22, RNA in situ) PMID:14681479
- Pik3ca: (TS22, RNA in situ) PMID:14681479
- Pik3r1: (TS19, RNA in situ) PMID:16602821; (TS23, RNA in situ) PMID:16602821
- Pik3r3: (TS22, RNA in situ) PMID:14681479
- Pimreg: (TS20, RNA in situ) PMID:19383357; (TS17, RNA in situ) PMID:19383357; 1 more
- Pink1: (TS22, RNA in situ) PMID:14681479
- Pinx1: (TS27, RNA in situ) PMID:16033648; (TS21, RNA in situ) PMID:16033648
- Pip4k2a (phosphatidylinositol-5-phosphate 4-kinase, type II, alpha): (TS22, RNA in situ) PMID:14681479
- Pip5k1a: (TS22, RNA in situ) PMID:14681479
- Pip5k1c: (TS22, RNA in situ) PMID:14681479
- Pipox: (TS22, RNA in situ) PMID:14681479
- Pisd: (TS23, RNA in situ) PMID:16602821; (TS19, RNA in situ) PMID:16602821; 1 more
- Pitpnc1: (TS19, RNA in situ) PMID:16602821; (TS23, RNA in situ) PMID:16602821
- Pitpnm1: (TS23, RNA in situ) PMID:16602821
- Pitpnm2: (TS23, RNA in situ) PMID:16602821; (TS19, RNA in situ) PMID:16602821
- Pitx2: (TS27, RNA in situ) PMID:15618518; (TS22, RNA in situ) PMID:14681479; 2 more
- Piwil2: (TS21, RNA in situ) PMID:16033648; (TS27, RNA in situ) PMID:16033648
- Pja1: (TS21, RNA in situ) PMID:15618518
- Pkd1: (TS23, RNA in situ) PMID:16602821; (TS19, RNA in situ) PMID:16602821; 1 more
- Pkd2 (polycystin 2, transient receptor potential cation channel): (TS23, RNA in situ) PMID:16602821; (TS19, RNA in situ) PMID:10781953; 1 more
- Pkia: (TS22, RNA in situ) PMID:14681479
- Pklr: (TS22, RNA in situ) PMID:14681479
- Pkm: (TS22, RNA in situ) PMID:14681479
- Pknox1: (TS22, RNA in situ) PMID:12466854; (TS17, immunohistochemistry) PMID:10381567; 2 more
- Pknox2 (Pbx/knotted 1 homeobox 2): (TS17, immunohistochemistry) PMID:12412021
- Pla2g10: (TS22, RNA in situ) PMID:14681479
- Pla2g12a: (TS22, RNA in situ) PMID:14681479
- Pla2g2f: (TS22, RNA in situ) PMID:14681479
- Pla2g4c: (TS19, RNA in situ) PMID:16602821; (TS23, RNA in situ) PMID:16602821
- Pla2g4e: (TS22, RNA in situ) PMID:14681479
- Pla2g5: (TS22, RNA in situ) PMID:14681479
- Pla2g7: (TS22, RNA in situ) PMID:14681479
- Pla2r1: (TS19, RNA in situ) PMID:16602821; (TS23, RNA in situ) PMID:16602821
- Plac1: (TS21, knock-in reporter) PMID:24014101
- Plag1: (TS17, RNA in situ) PMID:16193498
- Plagl1: (TS21, RNA in situ) PMID:14745959; (TS23, RNA in situ) PMID:16602821; 6 more
- Plagl2: (TS17, RNA in situ) PMID:16193498
- Plcb1: (TS22, RNA in situ) PMID:14681479
- Plcb3: (TS22, RNA in situ) PMID:14681479
- Plcb4: (TS22, RNA in situ) PMID:14681479
- Plcd3: (TS22, RNA in situ) PMID:14681479
- Plcd4: (TS22, RNA in situ) PMID:14681479
- Plce1: (TS17, immunohistochemistry) PMID:12752375; (TS20, RNA in situ) PMID:12752375; 1 more
- Plcg2: (TS22, RNA in situ) PMID:14681479
- Plcl2: (TS22, RNA in situ) PMID:14681479
- Plcxd2: (TS23, RNA in situ) PMID:16602821; (TS22, RNA in situ) PMID:14681479
- Plcz1: (TS22, RNA in situ) PMID:14681479
- Pld1: (TS22, RNA in situ) PMID:14681479
- Pld2: (TS22, RNA in situ) PMID:14681479; (TS19, RNA in situ) PMID:9307024
- Pld3: (TS22, RNA in situ) PMID:14681479
- Plekhb1: (TS23, RNA in situ) PMID:16602821; (TS19, RNA in situ) PMID:16602821
- Plk2: (TS22, RNA in situ) PMID:14681479
- Plk3: (TS19, RNA in situ) PMID:16602821; (TS23, RNA in situ) PMID:16602821
- Plod1: (TS22, RNA in situ) PMID:14681479
- Plod2: (TS22, RNA in situ) PMID:14681479
- Plp1: (TS22, RNA in situ) PMID:7869079; (TS22, RNA in situ) PMID:9763477; 3 more
- Plp2: (TS23, RNA in situ) PMID:16602821; (TS19, RNA in situ) PMID:16602821
- Plpp1: (TS22, RNA in situ) PMID:14681479
- Plpp3 (phospholipid phosphatase 3): (TS20, immunohistochemistry) PMID:19123136; (TS22, RNA in situ) PMID:14681479
- Plppr2: (TS23, RNA in situ) PMID:21267068
- Plxdc2: (TS19, knock-in reporter) PMID:17280871; (TS19, RNA in situ) PMID:17280871; 1 more
- Plxna1: (TS17, RNA in situ) PMID:15996756; (TS23, RNA in situ) PMID:16602821; 4 more
- Plxna3: (TS19, RNA in situ) PMID:16602821; (TS22, RNA in situ) PMID:14681479; 1 more
- Plxnb1: (TS22, RNA in situ) PMID:14681479
- Plxnb2: (TS22, RNA in situ) PMID:14681479
- Plxnc1: (TS23, RNA in situ) PMID:16602821; (TS19, RNA in situ) PMID:16602821; 1 more
- Pmel: (TS22, RNA in situ) PMID:14681479
- Pmm1: (TS22, RNA in situ) PMID:14681479
- Pms1: (TS21, RNA in situ) PMID:15618518
- Pnck: (TS22, RNA in situ) PMID:14681479
- Pnkd: (TS19, RNA in situ) PMID:16602821; (TS23, RNA in situ) PMID:16602821
- Pno1: (TS27, RNA in situ) PMID:16033648; (TS21, RNA in situ) PMID:16033648
- Pnoc: (TS23, RNA in situ) PMID:16602821; (TS19, RNA in situ) PMID:16602821
- Pnp: (TS22, RNA in situ) PMID:14681479
- Pnpo: (TS22, RNA in situ) PMID:14681479
- Pnpt1: (TS27, RNA in situ) PMID:16033648; (TS21, RNA in situ) PMID:16033648
- Pnrc1: (TS22, RNA in situ) PMID:14681479
- Podxl: (TS27, RNA in situ) PMID:15661640; (TS26, RNA in situ) PMID:15661640; 3 more
- Podxl2: (TS20, RNA in situ) PMID:15953540
- Pofut2 (protein O-fucosyltransferase 2): (TS22, RNA in situ) PMID:12466854; (TS22, RNA in situ) PMID:14681479
- Pofut3: (TS19, RNA in situ) PMID:16602821; (TS23, RNA in situ) PMID:16602821
- Pola2: (TS22, RNA in situ) PMID:14681479
- Pold1: (TS22, RNA in situ) PMID:14681479
- Pold3: (TS19, RNA in situ) PMID:16602821; (TS22, RNA in situ) PMID:14681479; 1 more
- Pole3: (TS21, RNA in situ) PMID:15618518; (TS27, RNA in situ) PMID:15618518
- Polr1b: (TS22, RNA in situ) PMID:14681479; (TS21, RNA in situ) PMID:16033648; 1 more
- Polr1d: (TS22, RNA in situ) PMID:14681479
- Polr1e: (TS22, RNA in situ) PMID:14681479
- Polr2b: (TS22, RNA in situ) PMID:14681479
- Polr2d: (TS22, RNA in situ) PMID:14681479
- Polr2e: (TS22, RNA in situ) PMID:14681479
- Polr2l: (TS22, RNA in situ) PMID:14681479
- Polr3h: (TS22, RNA in situ) PMID:14681479
- Polr3k: (TS21, RNA in situ) PMID:15618518; (TS22, RNA in situ) PMID:14681479
- Pomgnt1 (protein O-linked mannose beta 1,2-N-acetylglucosaminyltransferase): (TS22, RNA in situ) PMID:14681479
- Pomt2: (TS22, RNA in situ) PMID:14681479
- Por (cytochrome p450 oxidoreductase): (TS22, RNA in situ) PMID:14681479
- Porcn: (TS23, RNA in situ) PMID:21267068
- Pou2af1: (TS21, RNA in situ) PMID:15618518
- Pou2f2: (TS17, RNA in situ) PMID:15618518
- Pou3f1: (TS22, RNA in situ) PMID:14681479; (TS19, RNA in situ) PMID:20059953; 4 more
- Pou3f2: (TS27, RNA in situ) PMID:15618518; (TS21, RNA in situ) PMID:15618518; 2 more
- Pou3f3: (TS21, RNA in situ) PMID:15618518; (TS22, RNA in situ) PMID:14681479; 1 more
- Pou3f4: (TS20, RNA in situ) PMID:11356266; (TS19, immunohistochemistry) PMID:9667433; 10 more
- Pou4f1: (TS21, immunohistochemistry) PMID:12441296; (TS21, immunohistochemistry) PMID:15253936; 3 more
- Pou4f2: (TS21, RNA in situ) PMID:15151987; (TS21, RNA in situ) PMID:11807023; 9 more
- Pou4f3: (TS17, RNA in situ) PMID:15618518
- Pou5f1 (POU domain, class 5, transcription factor 1): (TS19, RNA in situ) PMID:16602821; (TS23, RNA in situ) PMID:16602821
- Pou5f2: (TS21, RNA in situ) PMID:15618518
- Pou6f1: (TS27, RNA in situ) PMID:15618518; (TS23, RNA in situ) PMID:16602821; 2 more
- Ppargc1a (peroxisome proliferative activated receptor, gamma, coactivator 1 alpha): (TS21, RNA in situ) PMID:16033648; (TS27, RNA in situ) PMID:16033648
- Ppargc1b: (TS27, RNA in situ) PMID:16033648; (TS21, RNA in situ) PMID:16033648
- Ppcdc: (TS22, RNA in situ) PMID:14681479
- Ppfia1: (TS19, RNA in situ) PMID:16602821; (TS23, RNA in situ) PMID:16602821
- Ppfia4: (TS23, RNA in situ) PMID:16602821; (TS19, RNA in situ) PMID:16602821
- Ppfibp1: (TS23, RNA in situ) PMID:16602821; (TS19, RNA in situ) PMID:16602821
- Pphln1: (TS19, immunohistochemistry) PMID:19621438; (TS19, knock-in reporter) PMID:19621438
- Ppie: (TS21, RNA in situ) PMID:16033648
- Ppih: (TS23, RNA in situ) PMID:16602821; (TS19, RNA in situ) PMID:16602821
- Ppil4: (TS21, RNA in situ) PMID:16033648
- Ppm1e: (TS19, RNA in situ) PMID:16602821; (TS23, RNA in situ) PMID:16602821
- Ppm1g: (TS17, knock-in reporter) PMID:23723158
- Ppm1l: (TS19, knock-in reporter) PMID:27680501; (TS17, knock-in reporter) PMID:27680501
- Ppm1n: (TS23, RNA in situ) PMID:16602821; (TS19, RNA in situ) PMID:16602821
- Ppox: (TS22, RNA in situ) PMID:14681479
- Ppp1cb: (TS17, RNA in situ) PMID:31323436
- Ppp1cc: (TS23, RNA in situ) PMID:16602821; (TS19, RNA in situ) PMID:16602821
- Ppp1r11: (TS23, RNA in situ) PMID:16602821; (TS19, RNA in situ) PMID:16602821
- Ppp1r14b: (TS21, RNA in situ) PMID:15618518
- Ppp1r16b: (TS23, RNA in situ) PMID:16602821
- Ppp1r1a: (TS23, RNA in situ) PMID:21267068
- Ppp1r1b: (TS23, RNA in situ) PMID:16602821; (TS19, RNA in situ) PMID:16602821
- Ppp1r9b: (TS23, RNA in situ) PMID:16602821; (TS19, RNA in situ) PMID:16602821
- Ppp2ca: (TS22, RNA in situ) PMID:14681479
- Ppp2cb: (TS23, RNA in situ) PMID:16602821; (TS19, RNA in situ) PMID:16602821
- Ppp2r1a: (TS19, RNA in situ) PMID:20059953; (TS17, RNA in situ) PMID:20059953; 1 more
- Ppp2r2d: (TS23, RNA in situ) PMID:16602821; (TS19, RNA in situ) PMID:16602821
- Ppp2r5c: (TS19, RNA in situ) PMID:16602821; (TS23, RNA in situ) PMID:16602821
- Ppp4r1 (protein phosphatase 4, regulatory subunit 1): (TS23, RNA in situ) PMID:16602821; (TS19, RNA in situ) PMID:16602821
- Ppp4r3b: (TS19, RNA in situ) PMID:16602821; (TS23, RNA in situ) PMID:16602821
- Ppp6c: (TS19, RNA in situ) PMID:16602821; (TS23, RNA in situ) PMID:16602821
- Ppp6r2: (TS23, RNA in situ) PMID:16602821; (TS19, RNA in situ) PMID:16602821
- Pprc1: (TS21, RNA in situ) PMID:16033648; (TS27, RNA in situ) PMID:16033648
- Ppt1: (TS18, RNA in situ) PMID:10611498; (TS22, RNA in situ) PMID:14681479
- Prc1: (TS22, RNA in situ) PMID:14681479
- Prdm12: (TS17, RNA in situ) PMID:19050759
- Prdm16: (TS17, RNA in situ) PMID:15618518; (TS17, RNA in situ) PMID:19853285; 1 more
- Prdm8: (TS23, RNA in situ) PMID:21267068
- Prdx1: (TS22, RNA in situ) PMID:14681479
- Prdx2: (TS22, RNA in situ) PMID:14681479
- Prdx5: (TS27, RNA in situ) PMID:15618518
- Prdx6: (TS22, RNA in situ) PMID:14681479
- Preb: (TS21, RNA in situ) PMID:15618518; (TS27, RNA in situ) PMID:15618518
- Prelid2: (TS23, RNA in situ) PMID:19847657; (TS17, RNA in situ) PMID:19847657; 1 more
- Prex1: (TS20, RNA in situ) PMID:15858067; (TS22, RNA in situ) PMID:15858067; 1 more
- Prickle3: (TS27, RNA in situ) PMID:15618518; (TS21, RNA in situ) PMID:15618518
- Prim1: (TS22, RNA in situ) PMID:14681479
- Prkaca (protein kinase, cAMP dependent, catalytic, alpha): (TS28, RNA in situ) PMID:2619996; (TS22, RNA in situ) PMID:14681479
- Prkacb: (TS28, RNA in situ) PMID:2619996; (TS22, RNA in situ) PMID:14681479
- Prkag2: (TS22, RNA in situ) PMID:14681479
- Prkar1b: (TS22, RNA in situ) PMID:14681479; (TS23, RNA in situ) PMID:16602821; 1 more
- Prkar2b: (TS19, RNA in situ) PMID:16602821; (TS23, RNA in situ) PMID:21267068; 1 more
- Prkca: (TS22, RNA in situ) PMID:14681479
- Prkcb: (TS23, RNA in situ) PMID:16602821; (TS19, RNA in situ) PMID:16602821
- Prkcd: (TS23, RNA in situ) PMID:16602821; (TS19, RNA in situ) PMID:16602821
- Prkce (protein kinase C, epsilon): (TS23, RNA in situ) PMID:21267068
- Prkcz: (TS19, RNA in situ) PMID:16602821; (TS22, RNA in situ) PMID:14681479; 1 more
- Prkd3: (TS22, RNA in situ) PMID:14681479
- Prkn: (TS23, RNA in situ) PMID:16602821; (TS22, RNA in situ) PMID:14681479; 1 more
- Prkra (protein kinase, interferon inducible double stranded RNA dependent activator): (TS21, RNA in situ) PMID:16033648; (TS27, RNA in situ) PMID:16033648
- Prkx: (TS19, RNA in situ) PMID:10729225
- Prmt1: (TS27, RNA in situ) PMID:16033648; (TS21, RNA in situ) PMID:16033648
- Prmt2: (TS27, RNA in situ) PMID:16033648; (TS22, RNA in situ) PMID:12466854; 1 more
- Prmt3: (TS27, RNA in situ) PMID:16033648; (TS21, RNA in situ) PMID:16033648; 2 more
- Prmt6: (TS27, RNA in situ) PMID:16033648; (TS21, RNA in situ) PMID:16033648
- Prmt7: (TS24, RNA in situ) PMID:15226823
- Prmt8: (TS21, RNA in situ) PMID:16033648; (TS27, RNA in situ) PMID:16033648
- Prnp: (TS21, RNA in situ) PMID:1353438; (TS19, RNA in situ) PMID:16602821; 1 more
- Prodh: (TS23, RNA in situ) PMID:16602821; (TS19, RNA in situ) PMID:16602821
- Prom1 (prominin 1): (TS17, immunohistochemistry) PMID:23420882
- Prox1: (TS23, RNA in situ) PMID:16602821; (TS17, RNA in situ) PMID:15618518; 1 more
- Prpf18: (TS27, RNA in situ) PMID:16033648; (TS21, RNA in situ) PMID:16033648
- Prpf3: (TS27, RNA in situ) PMID:16033648; (TS21, RNA in situ) PMID:16033648
- Prpf40a: (TS19, RNA in situ) PMID:16602821; (TS22, RNA in situ) PMID:14681479; 1 more
- Prpf6: (TS21, RNA in situ) PMID:16033648; (TS27, RNA in situ) PMID:16033648
- Prpf8: (TS27, RNA in situ) PMID:16033648
- Prps1: (TS19, RNA in situ) PMID:16602821; (TS23, RNA in situ) PMID:16602821
- Prps2: (TS19, RNA in situ) PMID:16602821; (TS23, RNA in situ) PMID:16602821
- Prr12 (proline rich 12): (TS23, RNA in situ) PMID:16602821; (TS19, RNA in situ) PMID:16602821
- Prrx1: (TS22, RNA in situ) PMID:14681479
- Prrx2 (paired related homeobox 2): (TS22, RNA in situ) PMID:14681479
- Prune1: (TS23, RNA in situ) PMID:16602821; (TS19, RNA in situ) PMID:16602821; 2 more
- Prune2: (TS22, RNA in situ) PMID:14681479
- Psap: (TS22, RNA in situ) PMID:14681479; (TS28, RT-PCR) PMID:15469878
- Psat1: (TS22, RNA in situ) PMID:14681479
- Psd4: (TS23, RNA in situ) PMID:21267068
- Psen1: (TS19, RNA in situ) PMID:16602821; (TS23, RNA in situ) PMID:16602821
- Psen2: (TS23, RNA in situ) PMID:16602821; (TS19, RNA in situ) PMID:16602821
- Psma6 (proteasome subunit alpha 6): (TS23, RNA in situ) PMID:16602821; (TS19, RNA in situ) PMID:16602821
- Psmb1: (TS23, RNA in situ) PMID:16602821; (TS19, RNA in situ) PMID:16602821
- Psmc3: (TS22, RNA in situ) PMID:14681479
- Psmg1: (TS22, RNA in situ) PMID:12466854; (TS19, RNA in situ) PMID:16602821; 1 more
- Pspc1: (TS21, RNA in situ) PMID:16033648
- Psph: (TS22, RNA in situ) PMID:14681479
- Ptbp1: (TS20, RNA in situ) PMID:11231079; (TS19, RNA in situ) PMID:11231079; 1 more
- Ptbp2: (TS19, RNA in situ) PMID:11231079; (TS21, RNA in situ) PMID:16033648; 3 more
- Ptbp3: (TS21, RNA in situ) PMID:16033648
- Ptcd1: (TS27, RNA in situ) PMID:16033648; (TS21, RNA in situ) PMID:16033648
- Ptcd2: (TS21, RNA in situ) PMID:16033648; (TS27, RNA in situ) PMID:16033648
- Ptch1: (TS23, RNA in situ) PMID:16602821; (TS19, RNA in situ) PMID:16602821; 3 more
- Ptch2: (TS22, RT-PCR) PMID:19487286; (TS23, RNA in situ) PMID:16602821; 1 more
- Ptchd1: (TS21, RT-PCR) PMID:28416808
- Ptdss1: (TS22, RNA in situ) PMID:14681479
- Pten: (TS23, RNA in situ) PMID:16602821; (TS19, RNA in situ) PMID:16602821
- Ptf1a: (TS19, RNA in situ) PMID:16602821; (TS20, immunohistochemistry) PMID:19887377; 2 more
- Ptger4: (TS19, RNA in situ) PMID:16602821; (TS23, RNA in situ) PMID:16602821
- Ptges: (TS22, RNA in situ) PMID:14681479
- Ptgis: (TS22, RNA in situ) PMID:14681479
- Ptgs1: (TS22, RNA in situ) PMID:14681479
- Pthlh: (TS19, knock-in reporter) PMID:16355280
- Ptma: (TS23, RNA in situ) PMID:16602821; (TS17, RNA in situ) PMID:8866647; 1 more
- Ptn: (TS23, RNA in situ) PMID:16602821; (TS19, RNA in situ) PMID:16602821
- Ptp4a1: (TS26, RNA in situ) PMID:10194868; (TS22, RNA in situ) PMID:10194868; 3 more
- Ptpn23: (TS24, knock-in reporter) PMID:19378249
- Ptpn5: (TS19, RNA in situ) PMID:16602821; (TS23, RNA in situ) PMID:16602821
- Ptpra: (TS17, RNA in situ) PMID:8887319; (TS19, RNA in situ) PMID:8887319
- Ptprd: (TS22, RNA in situ) PMID:14681479
- Ptprg: (TS23, RNA in situ) PMID:16602821; (TS19, RNA in situ) PMID:16602821
- Ptprk (protein tyrosine phosphatase receptor type K): (TS23, RNA in situ) PMID:16602821; (TS19, RNA in situ) PMID:16602821
- Ptprm: (TS22, RNA in situ) PMID:14681479
- Ptprs: (TS23, RNA in situ) PMID:16602821; (TS19, RNA in situ) PMID:16602821
- Ptprt: (TS22, RNA in situ) PMID:14681479
- Ptpru: (TS22, RNA in situ) PMID:14681479
- Ptprz1: (TS19, RNA in situ) PMID:16602821; (TS23, RNA in situ) PMID:16602821; 1 more
- Pts: (TS19, RNA in situ) PMID:16602821; (TS23, RNA in situ) PMID:16602821
- Pttg1: (TS23, RNA in situ) PMID:16602821; (TS19, RNA in situ) PMID:16602821
- Pttg1ip: (TS22, RNA in situ) PMID:12466854; (TS22, RNA in situ) PMID:14681479
- Pum1: (TS27, RNA in situ) PMID:16033648; (TS21, RNA in situ) PMID:16033648
- Pura: (TS22, RNA in situ) PMID:14681479
- Pvalb: (TS22, RNA in situ) PMID:14681479; (TS23, RNA in situ) PMID:16602821; 1 more
- Pwp2: (TS22, RNA in situ) PMID:12466854
- Pxdn: (TS17, RNA in situ) PMID:18848646
- Pxk: (TS23, RNA in situ) PMID:21267068
- Pycr2: (TS22, RNA in situ) PMID:14681479
- Pygb: (TS23, RNA in situ) PMID:16602821; (TS22, RNA in situ) PMID:14681479; 1 more
- Pygl: (TS22, RNA in situ) PMID:14681479
- Pyroxd1 (pyridine nucleotide-disulphide oxidoreductase domain 1): (TS19, RNA in situ) PMID:16602821; (TS23, RNA in situ) PMID:16602821
- Qars1: (TS22, RNA in situ) PMID:14681479
- Qdpr: (TS22, RNA in situ) PMID:14681479
- Qki: (TS21, RNA in situ) PMID:16033648; (TS27, RNA in situ) PMID:16033648
- Qpct: (TS22, RNA in situ) PMID:14681479; (TS19, RNA in situ) PMID:26447138
- Qrfprl: (TS22, RNA in situ) PMID:14681479
- Qtrt1: (TS22, RNA in situ) PMID:14681479
- Rab11fip4: (TS23, RNA in situ) PMID:21267068
- Rab18: (TS19, RNA in situ) PMID:16602821; (TS23, RNA in situ) PMID:16602821
- Rab23: (TS23, RNA in situ) PMID:16602821; (TS19, RNA in situ) PMID:16602821
- Rab2b (RAB2B, member RAS oncogene family): (TS23, RNA in situ) PMID:21267068
- Rab5b: (TS19, RNA in situ) PMID:16602821; (TS23, RNA in situ) PMID:16602821
- Rabggtb: (TS19, RNA in situ) PMID:7544156
- Rac1: (TS19, RNA in situ) PMID:16602821; (TS21, RNA in situ) PMID:15151987; 3 more
- Rack1: (TS19, immunohistochemistry) PMID:16414032
- Rad21: (TS22, RNA in situ) PMID:14681479
- Rad54b: (TS22, RNA in situ) PMID:14681479
- Rai1: (TS19, RNA in situ) PMID:16602821; (TS23, RNA in situ) PMID:16602821
- Rai14: (TS20, RNA in situ) PMID:11042181
- Ralgapb: (TS23, RNA in situ) PMID:16602821; (TS19, RNA in situ) PMID:16602821
- Raly: (TS27, RNA in situ) PMID:16033648; (TS21, RNA in situ) PMID:16033648
- Ranbp1: (TS17, RNA in situ) PMID:11804793
- Ranbp3: (TS27, RNA in situ) PMID:16033648; (TS21, RNA in situ) PMID:16033648
- Rapgef5: (TS17, RNA in situ) PMID:31163262
- Rapsn: (TS19, RNA in situ) PMID:16602821; (TS23, RNA in situ) PMID:16602821
- Rara: (TS22, RNA in situ) PMID:14681479; (TS19, RNA in situ) PMID:10842077; 5 more
- Rarb: (TS17, RNA in situ) PMID:15618518; (TS19, RNA in situ) PMID:10842077; 1 more
- Rars1: (TS22, RNA in situ) PMID:14681479
- Rasgrf1: (TS19, RNA in situ) PMID:16602821; (TS23, RNA in situ) PMID:16602821; 1 more
- Rb1: (TS17, RNA in situ) PMID:9150384
- Rbbp4 (retinoblastoma binding protein 4, chromatin remodeling factor): (TS19, western) PMID:10049565
- Rbbp7: (TS17, RNA in situ) PMID:12376095
- Rbck1: (TS19, RNA in situ) PMID:16602821; (TS23, RNA in situ) PMID:16602821
- Rbfox1: (TS25, RNA in situ) PMID:21346316; (TS27, RNA in situ) PMID:16033648; 4 more
- Rbfox3: (TS27, RNA in situ) PMID:16033648; (TS21, immunohistochemistry) PMID:18651664; 4 more
- Rbm10 (RNA binding motif protein 10): (TS21, RNA in situ) PMID:16033648; (TS27, RNA in situ) PMID:16033648
- Rbm11: (TS21, RNA in situ) PMID:16033648; (TS22, RNA in situ) PMID:12466854; 1 more
- Rbm12: (TS21, RNA in situ) PMID:16033648
- Rbm12b1: (TS21, RNA in situ) PMID:16033648
- Rbm14 (RNA binding motif protein 14): (TS21, RNA in situ) PMID:16033648
- Rbm15: (TS27, RNA in situ) PMID:16033648; (TS21, RNA in situ) PMID:16033648
- Rbm15b: (TS21, RNA in situ) PMID:16033648
- Rbm18: (TS21, RNA in situ) PMID:16033648
- Rbm19: (TS21, RNA in situ) PMID:16033648
- Rbm22: (TS21, RNA in situ) PMID:16033648; (TS27, RNA in situ) PMID:16033648
- Rbm25: (TS21, RNA in situ) PMID:16033648
- Rbm26: (TS27, RNA in situ) PMID:16033648
- Rbm28: (TS27, RNA in situ) PMID:16033648; (TS21, RNA in situ) PMID:16033648
- Rbm3: (TS21, RNA in situ) PMID:16033648; (TS27, RNA in situ) PMID:16033648
- Rbm38: (TS21, RNA in situ) PMID:16033648
- Rbm39: (TS19, RNA in situ) PMID:16602821; (TS23, RNA in situ) PMID:16602821; 2 more
- Rbm4: (TS21, RNA in situ) PMID:16033648; (TS22, RNA in situ) PMID:14681479
- Rbm41 (RNA binding motif protein 41): (TS21, RNA in situ) PMID:16033648
- Rbm43: (TS21, RNA in situ) PMID:16033648
- Rbm45: (TS21, RNA in situ) PMID:16033648; (TS27, RNA in situ) PMID:16033648
- Rbm4b: (TS27, RNA in situ) PMID:16033648
- Rbm5: (TS21, RNA in situ) PMID:16033648; (TS27, RNA in situ) PMID:16033648
- Rbm6 (RNA binding motif protein 6): (TS21, RNA in situ) PMID:16033648
- Rbm8a: (TS21, RNA in situ) PMID:16033648
- Rbms1 (RNA binding motif, single stranded interacting protein 1): (TS23, RNA in situ) PMID:16602821; (TS27, RNA in situ) PMID:16033648; 1 more
- Rbms2: (TS21, RNA in situ) PMID:16033648; (TS27, RNA in situ) PMID:16033648
- Rbmx: (TS21, RNA in situ) PMID:16033648; (TS27, RNA in situ) PMID:16033648
- Rbmxl1: (TS21, RNA in situ) PMID:16033648; (TS27, RNA in situ) PMID:16033648
- Rbmxl2: (TS21, RNA in situ) PMID:16033648; (TS27, RNA in situ) PMID:16033648
- Rbmy: (TS21, RNA in situ) PMID:16033648
- Rbp1: (TS19, RNA in situ) PMID:16602821; (TS23, RNA in situ) PMID:21267068; 1 more
- Rbp4 (retinol binding protein 4, plasma): (TS23, RNA in situ) PMID:16602821
- Rbpms: (TS21, RNA in situ) PMID:16033648; (TS27, RNA in situ) PMID:16033648
- Rbpms2: (TS27, RNA in situ) PMID:16033648
- Rcan1: (TS19, RNA in situ) PMID:11231093; (TS22, RNA in situ) PMID:14681479
- Rcan2: (TS19, RNA in situ) PMID:16602821; (TS23, RNA in situ) PMID:16602821
- Rcor2: (TS19, RNA in situ) PMID:20059953; (TS19, RNA in situ) PMID:16602821; 2 more
- Rdh10: (TS22, RT-PCR) PMID:18399539
- Rdh13: (TS22, RNA in situ) PMID:14681479
- Rdh5: (TS22, RNA in situ) PMID:14681479
- Rdm1: (TS21, RNA in situ) PMID:16033648
- Rec8: (TS22, RNA in situ) PMID:14681479
- Reln: (TS23, RNA in situ) PMID:16602821; (TS25, RNA in situ) PMID:15163631; 4 more
- Rere: (TS27, RNA in situ) PMID:15618518; (TS21, RNA in situ) PMID:15618518
- Resp18: (TS19, RNA in situ) PMID:16602821; (TS23, RNA in situ) PMID:16602821
- Rest (RE1-silencing transcription factor): (TS23, RNA in situ) PMID:16602821; (TS27, RNA in situ) PMID:15618518; 2 more
- Ret: (TS21, RNA in situ) PMID:15618518; (TS22, RNA in situ) PMID:9452475; 1 more
- Rev3l: (TS22, RNA in situ) PMID:26068067; (TS22, RNA in situ) PMID:14681479
- Rexo1: (TS19, RNA in situ) PMID:16602821; (TS23, RNA in situ) PMID:16602821
- Rexo5: (TS21, RNA in situ) PMID:16033648
- Rfc1: (TS17, RNA in situ) PMID:20059953; (TS27, RNA in situ) PMID:15618518; 1 more
- Rfx1: (TS21, RNA in situ) PMID:15618518; (TS27, RNA in situ) PMID:15618518
- Rfx2 (regulatory factor X, 2 (influences HLA class II expression)): (TS22, RNA in situ) PMID:14681479
- Rfx3 (regulatory factor X, 3 (influences HLA class II expression)): (TS27, RNA in situ) PMID:15618518; (TS21, RNA in situ) PMID:15618518
- Rfx4: (TS17, RNA in situ) PMID:15618518; (TS17, RNA in situ) PMID:20059953; 3 more
- Rfx7: (TS22, RNA in situ) PMID:14681479
- Rfxank: (TS23, RNA in situ) PMID:16602821; (TS19, RNA in situ) PMID:16602821
- Rgma: (TS17, RNA in situ) PMID:14678836; (TS22, RNA in situ) PMID:15053976
- Rgmb: (TS17, RNA in situ) PMID:14678836; (TS22, RNA in situ) PMID:15053976
- Rgs2: (TS22, RNA in situ) PMID:15661635
- Rgs4 (regulator of G-protein signaling 4): (TS20, RNA in situ) PMID:14627646; (TS17, RNA in situ) PMID:14627646; 7 more
- Rgs7: (TS23, RNA in situ) PMID:21267068
- Rgs8: (TS23, RNA in situ) PMID:16602821; (TS19, RNA in situ) PMID:16602821
- Rgs9: (TS19, RNA in situ) PMID:16602821; (TS23, RNA in situ) PMID:16602821
- Rhbdl1: (TS23, RNA in situ) PMID:21267068
- Rhbdl3: (TS19, RNA in situ) PMID:16602821
- Rheb: (TS19, RNA in situ) PMID:16602821; (TS23, RNA in situ) PMID:16602821
- Rhoa (ras homolog family member A): (TS21, RNA in situ) PMID:15151987; (TS21, western) PMID:15151987
- Rhob: (TS18, RNA in situ) PMID:15151987; (TS21, RNA in situ) PMID:15151987
- Rhoj: (TS19, RNA in situ) PMID:16602821; (TS23, RNA in situ) PMID:16602821
- Rian: (TS17, RNA in situ) PMID:21855964; (TS17, RNA in situ) PMID:21305344; 4 more
- Ric8a: (TS20, knock-in reporter) PMID:12971991
- Rims4: (TS23, RNA in situ) PMID:16602821; (TS19, RNA in situ) PMID:16602821
- Ring1: (TS21, RNA in situ) PMID:15618518; (TS19, RNA in situ) PMID:9312051
- Ripply3 (ripply transcriptional repressor 3): (TS22, RNA in situ) PMID:12466854
- Rmst: (TS17, RNA in situ) PMID:20062813
- Rn7sk: (TS21, RNA in situ) PMID:16033648; (TS27, RNA in situ) PMID:16033648
- Rnaseh1: (TS23, RNA in situ) PMID:16602821; (TS19, RNA in situ) PMID:16602821
- Rnaset2a: (TS22, RNA in situ) PMID:14681479
- Rnaset2b: (TS22, RNA in situ) PMID:14681479
- Rnd3: (TS23, RNA in situ) PMID:16602821; (TS19, RNA in situ) PMID:16602821
- Rnf11: (TS22, RNA in situ) PMID:14681479; (TS21, RNA in situ) PMID:15618518
- Rnf111: (TS21, RNA in situ) PMID:15618518
- Rnf130: (TS19, RNA in situ) PMID:16602821; (TS23, RNA in situ) PMID:16602821
- Rnf14 (ring finger protein 14): (TS21, RNA in situ) PMID:15618518
- Rnf149: (TS22, RNA in situ) PMID:14681479
- Rnf187: (TS27, RNA in situ) PMID:15618518
- Rnf19a: (TS27, RNA in situ) PMID:15618518
- Rnf2: (TS21, RNA in situ) PMID:15618518
- Rnf20: (TS21, RNA in situ) PMID:15618518
- Rnf220: (TS27, RNA in situ) PMID:15618518; (TS21, RNA in situ) PMID:15618518
- Rnf227: (TS23, RNA in situ) PMID:21267068
- Rnf34 (ring finger protein 34): (TS21, RNA in situ) PMID:15618518
- Rnf4: (TS27, RNA in situ) PMID:15618518
- Rnf41: (TS21, RNA in situ) PMID:15618518
- Rnf44: (TS21, RNA in situ) PMID:15618518
- Rnpep: (TS21, RNA in situ) PMID:16033648
- Rnpepl1: (TS23, RNA in situ) PMID:16602821; (TS19, RNA in situ) PMID:16602821
- Rnps1: (TS21, RNA in situ) PMID:16033648; (TS27, RNA in situ) PMID:16033648
- Robo1: (TS17, RNA in situ) PMID:17826360
- Robo2: (TS19, RNA in situ) PMID:16602821; (TS23, RNA in situ) PMID:16602821
- Robo3: (TS19, immunohistochemistry) PMID:30697732; (TS23, immunohistochemistry) PMID:30697732; 11 more
- Rock1: (TS21, RNA in situ) PMID:15151987; (TS21, western) PMID:15151987; 1 more
- Rock2: (TS21, western) PMID:15151987; (TS21, RNA in situ) PMID:15151987
- Rogdi: (TS19, RNA in situ) PMID:16602821; (TS23, RNA in situ) PMID:16602821
- Ror1: (TS17, RNA in situ) PMID:11429290; (TS22, RNA in situ) PMID:14681479
- Rora (RAR-related orphan receptor alpha): (TS23, RNA in situ) PMID:16602821; (TS27, RNA in situ) PMID:15618518; 3 more
- Rorb: (TS23, RNA in situ) PMID:16602821; (TS23, RNA in situ) PMID:21267068; 2 more
- Rorc: (TS21, RNA in situ) PMID:15618518
- Rpe: (TS22, RNA in situ) PMID:14681479
- Rph3a: (TS19, RNA in situ) PMID:16602821
- Rpl5: (TS21, RNA in situ) PMID:16033648; (TS27, RNA in situ) PMID:16033648
- Rpn1: (TS22, RNA in situ) PMID:14681479
- Rpn2 (ribophorin II): (TS22, RNA in situ) PMID:14681479
- Rpp14: (TS22, RNA in situ) PMID:14681479
- Rpp25 (ribonuclease P/MRP 25 subunit): (TS22, RNA in situ) PMID:14681479
- Rprm (reprimo, TP53 dependent G2 arrest mediator candidate): (TS23, RNA in situ) PMID:29636669
- Rps25: (TS23, RNA in situ) PMID:16602821; (TS19, RNA in situ) PMID:16602821
- Rps27: (TS23, RNA in situ) PMID:16602821; (TS19, RNA in situ) PMID:16602821

Structure: hindbrain
Identifier: EMAPA:16916
Parent terms: part of brain
Child terms with annotated genes: 4th ventricle (222); metencephalon (6136); myelencephalon (225); medulla oblongata (2893); hindbrain meninges (158); 4th ventricle choroid plexus (333); rhombomere (214); hindbrain roof plate (37); hindbrain roof (21); hindbrain lateral wall (6097); hindbrain floor plate (59); hindbrain vascular element (4); pontomedullary hindbrain (1)
